# Wound Healing

Organism: Homo sapiens
Source: miEAA, HMDD precursor

microRNAs (17):
- hsa-mir-132
- hsa-mir-142
- hsa-mir-145
- hsa-mir-147b
- hsa-mir-148b
- hsa-mir-155
- hsa-mir-184
- hsa-mir-18a
- hsa-mir-1908
- hsa-mir-195
- hsa-mir-203a
- hsa-mir-21
- hsa-mir-223
- hsa-mir-23a
- hsa-mir-23b
- hsa-mir-31
- hsa-mir-335
